forelimb morphogenesis (GO:0035136)
Mus musculus, miEAA, GO Annotations indirect mature

microRNAs (62):
- mmu-miR-3473a
- mmu-miR-511-3p
- mmu-miR-760-5p
- mmu-miR-3971
- mmu-miR-1983
- mmu-miR-466f-3p
- mmu-miR-467f
- mmu-miR-466k
- mmu-miR-703
- mmu-miR-669f-3p
- mmu-miR-539-3p
- mmu-miR-363-3p
- mmu-miR-669k-3p
- mmu-miR-26a-5p
- mmu-miR-34b-3p
- mmu-miR-1192
- mmu-miR-882
- mmu-miR-412-3p
- mmu-miR-9-5p
- mmu-miR-466l-5p
- mmu-miR-669i
- mmu-miR-149-5p
- mmu-miR-669h-3p
- mmu-miR-465b-5p
- mmu-miR-301b-3p
- mmu-miR-5101
- mmu-miR-330-5p
- mmu-miR-675-3p
- mmu-miR-758-3p
- mmu-miR-153-3p
- mmu-miR-340-5p
- mmu-miR-466d-5p
- mmu-miR-10b-5p
- mmu-miR-19b-3p
- mmu-miR-223-3p
- mmu-miR-1894-5p
- mmu-miR-3473c
- mmu-miR-466i-5p
- mmu-miR-326-3p
- mmu-miR-124-3p
- mmu-miR-20a-5p
- mmu-miR-335-3p
- mmu-miR-1199-5p
- mmu-miR-17-5p
- mmu-miR-3101-5p
- mmu-miR-669j
- mmu-miR-92a-3p
- mmu-miR-669c-3p
- mmu-miR-3065-5p
- mmu-miR-495-3p
- mmu-miR-466q
- mmu-miR-465a-5p
- mmu-miR-136-5p
- mmu-miR-376b-3p
- mmu-miR-3572-3p
- mmu-miR-465c-5p
- mmu-miR-297a-5p
- mmu-miR-137-3p
- mmu-miR-448-3p
- mmu-miR-185-5p
- mmu-miR-344b-3p
- mmu-miR-381-3p
